Organism: Homo sapiens
Source: Enrichr library Tabula Sapiens
Set type: marker genes of a cell type
Resource: https://tabula-sapiens-portal.ds.czbiohub.org/

Genes (98):
- ADCYAP1 (adenylate cyclase activating polypeptide 1)
- AREG (amphiregulin)
- ARHGDIB (Rho GDP dissociation inhibitor beta)
- B2M (beta-2-microglobulin)
- BIRC3 (baculoviral IAP repeat containing 3)
- BTG1 (BTG anti-proliferation factor 1)
- CAVIN2 (caveolae associated protein 2)
- CD69 (CD69 molecule)
- CREM (cAMP responsive element modulator)
- EEF1A1 (eukaryotic translation elongation factor 1 alpha 1)
- EIF1 (eukaryotic translation initiation factor 1)
- FAU (FAU ubiquitin like and ribosomal protein S30 fusion)
- FOSB (FosB proto-oncogene, AP-1 transcription factor subunit)
- FTH1 (ferritin heavy chain 1)
- FTL (ferritin light chain)
- GADD45B (growth arrest and DNA damage inducible beta)
- H3-3B (H3.3 histone B)
- HSP90AA1 (heat shock protein 90 alpha family class A member 1)
- JUN (Jun proto-oncogene, AP-1 transcription factor subunit)
- JUND (JunD proto-oncogene, AP-1 transcription factor subunit)
- LMNA (lamin A/C)
- MT-ATP6 (mitochondrially encoded ATP synthase 6)
- MT-CO1 (mitochondrially encoded cytochrome c oxidase I)
- MT-CO2 (mitochondrially encoded cytochrome c oxidase II)
- MT-CO3 (mitochondrially encoded cytochrome c oxidase III)
- MT-CYB (mitochondrially encoded cytochrome b)
- MT-ND1 (mitochondrially encoded NADH dehydrogenase 1)
- MT-ND2 (mitochondrially encoded NADH dehydrogenase 2)
- MT-ND3 (mitochondrially encoded NADH dehydrogenase 3)
- MT-ND4 (mitochondrially encoded NADH dehydrogenase 4)
- MT-ND5 (mitochondrially encoded NADH dehydrogenase 5)
- NACA (nascent polypeptide associated complex subunit alpha)
- NFKBIA (NFKB inhibitor alpha)
- NR4A2 (nuclear receptor subfamily 4 group A member 2)
- PPP1R15A (protein phosphatase 1 regulatory subunit 15A)
- PTMA (prothymosin alpha)
- RGS1 (regulator of G protein signaling 1)
- RGS2 (regulator of G protein signaling 2)
- RPL11 (ribosomal protein L11)
- RPL12 (ribosomal protein L12)
- RPL14 (ribosomal protein L14)
- RPL15 (ribosomal protein L15)
- RPL18 (ribosomal protein L18)
- RPL18A (ribosomal protein L18a)
- RPL19 (ribosomal protein L19)
- RPL21 (ribosomal protein L21)
- RPL23A (ribosomal protein L23a)
- RPL26 (ribosomal protein L26)
- RPL27A (ribosomal protein L27a)
- RPL28 (ribosomal protein L28)
- RPL29 (ribosomal protein L29)
- RPL3 (ribosomal protein L3)
- RPL30 (ribosomal protein L30)
- RPL32 (ribosomal protein L32)
- RPL34 (ribosomal protein L34)
- RPL35A (ribosomal protein L35a)
- RPL36 (ribosomal protein L36)
- RPL37 (ribosomal protein L37)
- RPL37A (ribosomal protein L37a)
- RPL39 (ribosomal protein L39)
- RPL41 (ribosomal protein L41)
- RPL5 (ribosomal protein L5)
- RPL7A (ribosomal protein L7a)
- RPL9 (ribosomal protein L9)
- RPLP1 (ribosomal protein lateral stalk subunit P1)
- RPLP2 (ribosomal protein lateral stalk subunit P2)
- RPS11 (ribosomal protein S11)
- RPS13 (ribosomal protein S13)
- RPS14 (ribosomal protein S14)
- RPS15 (ribosomal protein S15)
- RPS15A (ribosomal protein S15a)
- RPS16 (ribosomal protein S16)
- RPS18 (ribosomal protein S18)
- RPS19 (ribosomal protein S19)
- RPS21 (ribosomal protein S21)
- RPS23 (ribosomal protein S23)
- RPS24 (ribosomal protein S24)
- RPS25 (ribosomal protein S25)
- RPS27 (ribosomal protein S27)
- RPS27A (ribosomal protein S27a)
- RPS28 (ribosomal protein S28)
- RPS29 (ribosomal protein S29)
- RPS3 (ribosomal protein S3)
- RPS3A (ribosomal protein S3A)
- RPS4X (ribosomal protein S4 X-linked)
- RPS6 (ribosomal protein S6)
- RPS8 (ribosomal protein S8)
- RPS9 (ribosomal protein S9)
- SELENOK (selenoprotein K)
- SRGN (serglycin)
- SYAP1 (synapse associated protein 1)
- TMSB4X (thymosin beta 4 X-linked)
- TPSAB1 (tryptase alpha/beta 1)
- TPT1 (tumor protein, translationally-controlled 1)
- TSC22D3 (TSC22 domain family member 3)
- UBA52 (ubiquitin A-52 residue ribosomal protein fusion product 1)
- VIM (vimentin)
- ZFP36 (ZFP36 zinc finger CCCH-type)

Gene set: Eye-mast Cell
